# RNA absent from cell

Organism: Schizosaccharomyces pombe
Source: PomBase single-locus phenotype annotations

A cell phenotype in which the amount of RNA measured in a cell is too low to detect. Total RNA or a specific RNA, such as the mRNA transcribed from a gene of interest, may be affected.

Genes whose perturbation gives this phenotype (4):
- mei4 (DNA-binding forkhead transcription factor, meiotic Mei4): mei4delta (deletion, transcript expression level) PMID:22558440
- pho7 (transcription factor Pho1): pho7delta (deletion, transcript expression level) PMID:26264592
- ste11 (DNA-binding transcription factor Ste11): ste11-K1 (unknown, Not assayed or wild type, transcript expression level) PMID:1766866
- adh1AS (ncRNA): adh1AS-deltapromoter (partial_nucleotide_deletion, Not assayed or wild type, transcript expression level) PMID:23223230

Further genes annotated to more specific terms (57):
- prp16 (ATP-dependent RNA helicase Prp16)
- dcr1 (dicer)
- pap1 (DNA-binding transcription factor, oxidative stress-responsive Pap1/Caf3)
- byr2 (MAP kinase kinase kinase Byr2)
- ago1 (argonaute)
- swi6 (heterochromatin (HP1) family chromodomain protein Swi6)
- clr4 (histone lysine H3-K9 methyltransferase (Suv39) Clr4)
- map1 (DNA-binding transcription factor, MADS-box Map1)
- pac2 (cAMP-independent regulatory protein Pac2)
- ers1 (RNA-silencing factor Ers1)
- csx1 (RNA-binding protein Csx1)
- wis4 (MAP kinase kinase kinase Wis4)
- pat1 (serine/threonine protein kinase Ran1/Pat1)
- sin1 (MAP kinase-interacting protein Sin1)
- dsh1 (protein dsh1)
- mei3 (meiosis inducing protein Mei3;protein Mei3)
- gaf1 (DNA-binding transcription factor, nutrient sensing, zf-GATA-type Gaf1)
- sme2 (ncRNA)
- rep1 (MBF transcription factor activator Rep1)
- stc1 (CLRC complex-Argonaute linker protein Stc1)
- atf1 (Atf-CREB family transcription factor Atf1)
- rst2 (DNA-binding transcription factor, glucose starvation sensing, Rst2)
- arb1 (argonaute inhibitor protein 1)
- cuf1 (Cu-sensing transcription factor Cuf1)
- tsc2 (Rheb GAP, tuberin Tsc2)
- utp24 (rRNA endonuclease Utp24)
- cdc20 (DNA polymerase epsilon catalytic subunit Cdc20)
- cdc10 (DNA-binding transcription factor, MBF transcription factor complex subunit Cdc10)
- trz2 (3'-tRNA-processing endonuclease Trz2)
- byr1 (MAP kinase kinase Byr1)
- gpa2 (heterotrimeric G protein alpha-2 subunit Gpa2)
- snu2 (ncRNA)
- tas3 (RITS complex subunit 3)
- plo1 (Polo kinase Plo1)
- thi1 (DNA-binding transcription factor Thi1)
- rpb2 (DNA-directed RNA polymerase II subunit Rpb2)
- dri1 (RNA-binding protein involved in heterochromatin assembly Dri1)
- tor1 (TORC2 serine/threonine protein kinase Tor1)
- cgs2 (dual-specifity cAMP/cGMP phosphodiesterase Cgs2)
- sty1 (mitogen-activated protein kinase Sty1)
- mat1-Mc (M-specific transcription factor Mc)
- rhb1 (Rheb GTPase Rhb1)
- hsp90 (Hsp90 chaperone)
- wis1 (mitogen-activated protein kinase kinase Wis1)
- fil1 (zf-GATA type transcription factor)
- cid12 (poly(A) polymerase Cid12)
- rdp1 (RNA-directed RNA polymerase (RDRC) Rdp1)
- cid14 (TRAMP complex poly(A) polymerase subunit Cid14)
- mat2-Pc (silenced P-specific polypeptide Pc)
- mat2-Pi (silenced P-specific polypeptide Pi)
- res2 (MBF transcription factor complex subunit Res2)
- ras1 (GTPase Ras1)
- mas5 (DNAJ domain-containing protein Mas5)
- chp1 (heterochromatin (HP1) family chromodomain protein Chp1)
- sep1 (DNA-binding forkhead transcription factor Sep1)
- prr1 (stress-responsive DNA-binding transcription factor Prr1)
- win1 (MAP kinase kinase kinase Win1)

Identifier: FYPO:0001889
Synonyms: transcripts absent from cell; undetectable cellular RNA level
Parent terms: is a decreased RNA level; is a substance absent from cell
Child terms with annotated genes: RNA absent from cell during nitrogen starvation (19); RNA absent from cell during vegetative growth (40); RNA absent from cell during cellular response to pheromone (1); RNA absent from cell during meiotic cell cycle (5)
